# 2-(3-amino-3-carboxypropyl)histidine synthase complex

Organism: Homo sapiens
Source: Gene Ontology annotations
Aspect: cellular component
Evidence codes: IEA electronic annotation; ISS sequence or structural similarity

A protein complex capable of catalysing the transfer of the 3-amino-3-carboxypropyl group from S-adenosyl-L-methionine (SAM) to the histidine residue of translation elongation factor 2 (EF2), which is the first step in the biosynthesis of diphthamide. The complex is a Dph2 homodimer in archaea and a Dph1-Dph2 heterodimer in eukaryotes.

Genes annotated directly (2):
- DPH1 (diphthamide biosynthesis 1): part of, ISS; IEA
- DPH2 (diphthamide biosynthesis 2): part of, ISS; IEA

Identifier: GO:0120513
Synonyms: Dph1-Dph2 complex
Parent terms: is a transferase complex
